# GOBP_POSITIVE_REGULATION_OF_RELEASE_OF_CYTOCHROME_C_FROM_MITOCHONDRIA

Organism: Mus musculus
Source: MSigDB 2026.2.Mm, GO biological process

positive regulation of release of cytochrome c from mitochondria

Members (28):
Bax, Fas, Pycard, Gper1, Plaur, Bak1, Pla2g6, Tnfsf10, Mmp9, Pink1, Bid, Moap1, Bad, Prkaa2, Bik, Casp6, Hrk, Prkaa1, Gzmk, Mllt11, Pmaip1, Trp53, Bbc3, Bmf, Bnip3,
Wdr35, Fam162a, Bcl2l11

Exact source: GO:0090200
